Organism: Homo sapiens
Source: Human Protein Atlas

Genes (595):
ECH1, SALL4, FNTB, BCL2L2, PGAP6, TAF7L, AQP10, CACNB4, COPE, CHST9, KIAA1958, GABRA6, PEAK1, MYO9B, NUP62CL, CORO2A, BLOC1S3, ZNF536, TCEAL5, ULBP3, ILDR2, HEXIM1, XTBD1, CYB5R1, PARD6B,
ZCCHC3, LAMA1, MAGEB4, LAS1L, IGFBPL1, SMIM10L2A, ERBB4, SSTR3, CNST, NDRG1, NDRG4, HMGXB4, LOXL4, MAMSTR, DCAF8L2, CST3, CERS4, ORAI3, HSD17B1, FRMPD1, CMTM3, MTCP1, SLC4A5, ABHD4, SLC25A4,
SLC44A2, KIAA1217, LRRN1, ABCD1, DTNA, ENHO, IL1A, PPP1R14C, TCEAL2, TMEM38A, DIAPH2, C6orf141, PSAPL1, ATP8B2, SAMD12, GPSM1, CD300LG, NMUR2, PLP1, GJB1, CLDN11, ZNF772, GDF10, GTF2IRD1, ANKS1A,
DMAC1, BEX2, DPP6, IL15RA, RNF43, EEIG1, CDS1, POLR1G, TRAK1, TLCD4, SEZ6L2, NCBP2AS2, ECHS1, AR, CELSR2, SYNE3, IGSF9B, RORC, ATF7IP2, CLCN2, KLHL26, ABAT, CAMSAP3, LETM1, ORAI1,
GPAM, NGEF, CDH23, CLCN3, SH3BP4, PJA1, JCAD, NMNAT2, PABPN1, ZNF589, PFKL, CDR2L, BCAR1, PNMA3, HID1, CCDC106, APOBEC3C, ACAD9, SHTN1, PISD, TMEM130, TBL1X, MID1IP1, FAH, CEMIP,
NECAP2, TLCD5, PSAT1, REEP1, SEC14L6, PEA15, SRGAP3, CSDC2, FITM2, STARD3, MACROH2A2, GPRC5B, NMT2, ZFYVE27, MYO7A, ZNF497, PMVK, GPR137C, KDM6A, LRATD1, CXADR, SYCN, LSR, ADCY9, LRRC8D,
TEC, FAM110B, ZNF860, STK10, NIPAL3, LIPH, GAS6, HACD1, ELK1, NAP1L3, LIMK2, DTX2, LPAR3, TRMT9B, H2BC12, GNG7, SEPTIN6, USP13, SLC1A6, LRRC75B, DCAF12L2, ASPHD1, ABT1, ANKRD63, GPC1,
AXL, SMYD2, BCR, MANSC4, ASPNAT, MAGEH1, FLRT3, PEG10, BEX5, TRIM16, AHSA1, IL17B, SLC7A4, SLC6A8, NINJ2, GATA6, HPCAL1, PHF24, A2ML1, MAP3K13, PRKCB, ALDH6A1, VPS39, LPAR2, RAB11FIP3,
ASTN2, CCDC28B, CARD10, TOM1L2, GSDME, FATE1, WIPF3, ZNF527, SCAP, ZBTB7C, SLC45A4, PRKX, KCNG1, JAM2, C1QTNF2, PLXNA1, PAK6, SPOCK2, ARNT2, SERPINA5, LALBA, ALDH1B1, AMHR2, MGAT4B, ESPN,
GRID1, IGSF8, ZMYND8, SOX9, U2AF2, CHODL, TBX22, TRPM3, SMOC1, PTPN4, APOBEC3G, NUDT10, TMEM181, KEL, MRPS12, TNFAIP1, MACIR, TRUB2, CRTC3, CMAS, PCDHB15, CLUH, BSPRY, DKK3, KCNK13,
FBXL19, CXXC4, SRC, TMEM185A, DISP1, TRIB1, SMIM10L2B, DCBLD2, ADGRF1, SLC25A18, RTL5, TOX, ENPP5, NKX3-1, DIRAS1, RIN3, LRP8, CENPV, PTPN7, KCNH2, PLXNB3, CMTR1, TMEM135, TSC22D4, GAB3,
CNKSR3, RBM38, GMPR, SCN9A, RNASE1, MAP3K21, ZDHHC14, CTSV, TMEM186, PGBD5, H2AC15, DUSP16, GLUD2, SDHAF2, FRMD8, CITED1, CNGA2, MMP15, ARMH4, KLHL36, MRPS6, LACC1, FIBCD1, SCRN1, HPRT1,
GGT1, STMND1, GSTA2, ACOT2, CCM2, TTLL12, SUSD3, CA8, MAMLD1, USP51, SEMA7A, ARHGAP23, CDS2, MAGEB3, FSCN1, KREMEN1, MRPL16, GPR37, ITPR3, AHCYL2, SLC7A5, IGSF1, ASB6, NYNRIN, TRERF1,
MBNL3, CA5B, SAMD5, SUPT20HL2, INF2, SNTA1, NFATC2IP, GAS2L1, NPFFR1, NAA60, CAND2, NCK2, BCAS4, NUAK2, ZNF771, MTMR4, THNSL2, ST6GAL2, GALNT18, PABIR2, SMIM1, PIK3R2, MAPK8IP2, FSHR, CBX4,
PABIR3, SLC41A3, CLN8, HEATR6, PLCD1, TPST2, ZNF875, SYPL2, CCNJL, SNAPC2, RHBDL2, UBE2H, PPP1R9A, NRTN, PGCKA1, SETD7, HHAT, MTCL2, FKRP, SLC66A1, ZFPM1, HMGN5, DEFB119, SERINC5, ATXN1,
SOWAHD, FAM13A, PABPC1L, UQCRHL, ZNF275, WNK3, PRND, TRAF6, LSM10, SLC3A2, CHGA, SLC12A7, ISYNA1, DUSP8, ACSL4, THEMIS2, MTCL1, PCED1B, TMEM97, TAF11, TGIF1, SLC27A1, MBOAT7, LMBR1, ARHGEF10,
DGLUCY, CLCN4, DHH, WSB2, FSTL3, MYOM3, DECR2, ADIPOR1, AARD, SH3TC2, CYP39A1, SCD, CHST3, MARK4, TSLIG3A, FDXR, SDC4, BLACAT1, INSIG2, LZTS1, RIPOR1, UQCC4, TCEAL6, HSPB3, PPP1R9B,
SEC14L4, SEMA6C, GAMT, SYNE2, PSD4, TAB3, YIPF3, ZNF629, SLC5A3, HTT, ADGRG1, POMT2, DNAJB5, NKX2-8, TOX2, SEMA6A, HMGCL, ABCF3, DGCR2, CENPVL3, ZNF711, TAF3, SLC20A2, SLC25A21, VSIG10L,
ARHGAP17, HOMER1, DCTN5, SOX12, TMEM229A, MOV10, ATP11A, UNC119, APOBEC3H, NR0B1, MCF2, SHC4, TMEM200B, GAS7, BOK, ECHDC3, SESN1, SYK, NXF3, TSPYL2, NCLN, ZNF831, DCTN1, TTYH2, RANBP3L,
PLA2G15, C1orf122, CMTM6, SMIM10, CHP2, PLXNC1, F2RL3, TNFSF4, SLC30A3, GATA5, PWWP3B, ERV3-1, KIAA1210, C4orf50, ZNF71, CDK16, ALAD, SGIP1, NINL, AKT2, NHSL2, HS6ST1, ERF, SLC25A38, MTHFS,
LRRN2, CLEC12B, CPNE5, SAFB2, PLAT, NAXE, PYM1, TNS3, LGR4, EPPIN, CEP170B, DEPDC5, TTYH1, FBRSL1, IL17RB, FAM133A, ILDR1, RASSF10, NKD2, KCTD13, NANS, BAMBI, SUV39H1, CLU, NUDT11,
IFI27L1, ACKR3, TMEM177, SH2B1, MMP28, TRPC5OS, DNAJC5, UBR4, ANXA9, PLXNB2, CAMK1, MFSD2A, SLC35H1, CERS1, CAPN5, AAAS, ZNF219, CACNA1E, CARMIL1, PFKFB4, SLC52A3, RTL9, TAGLN2, HACL2, NUTF2,
NAV1, SEPTIN14, KCNS3, SLC41A1, MYO10, DEFB123, ADORA1, PHKA2, TNIP2, CPPED1, TMEM229B, BEX1, SLC13A4, BRSK2, GATM, ARAP2, MSX2, ADK, SPAAR, ZNF117, ZNF707, PLEKHG1, FMNL3, VIPAS39, TIGD5,
NYAP1, SEPTIN9, OOSP2, APOA1, G6PD, PGLYRP2, PDP2, PLPP4, WT1, ZNF784, CLYBL, PLEKHH1, DCUN1D2, EPHA4, CHPF, GRIPAP1, MAGEB1, TTC8, DIPK1C, HPS5

Gene class: Testis - Sertoli cells (cell type enriched in tissue)
